Organism: Gallus gallus
Source: Gene Ontology annotations
Aspect: molecular function
Evidence codes: IBA biological aspect of ancestor; IEA electronic annotation

Genes annotated directly (1):
- SMS: enables, IEA; IBA

GO term: spermine synthase activity
Catalysis of the reaction: S-adenosylmethioninamine + spermidine = 5'-methylthioadenosine + spermine.
Identifier: GO:0016768
Parent terms: is a transferase activity, transferring alkyl or aryl (other than methyl) groups
